protein targeting to peroxisome
Candida albicans SC5314, Gene Ontology annotations

The process of directing proteins towards the peroxisome, usually using signals contained within the protein.

Identifier: GO:0006625
Synonyms: protein-peroxisome targeting
Parent terms: is a protein targeting; is a establishment of protein localization to peroxisome
Aspect: biological process
Evidence codes: IBA biological aspect of ancestor; IMP mutant phenotype; ISO sequence orthology

Genes annotated directly (5):
- CAALFM_C305360CA (uncharacterized protein): involved in, IBA
- PEX13 (peroxin): acts upstream of or within, ISO PMID:16978390
- PEX5 (Pex5p): acts upstream of or within, IMP PMID:16963628
- PEX6 (AAA family ATPase peroxin 6): acts upstream of or within, ISO PMID:16978390
- PEX7 (Pex7p): acts upstream of or within, ISO PMID:16978390
